# Neural tube defects X-linked

Organism: Homo sapiens
Source: DisGeNET, all sources
Class: Disease or Syndrome

Score 0.1 to 0.3 (5):
LRP6, MTHFR, PAX3, MTHFD1L, VANGL2

Score below 0.1, mostly text-mined (1):
ZIC3

UMLS: C1845026
